Multiple sulfatase deficiency ORPHA:585
Homo sapiens, Enrichr library Orphanet Augmented 2021

Set type: genes associated with a disease
Resource: http://www.orphadata.org/

Genes (101):
- ABCC3 (ATP binding cassette subfamily C member 3)
- ACOX1 (acyl-CoA oxidase 1)
- ADI1 (acireductone dioxygenase 1)
- AHR (aryl hydrocarbon receptor)
- ALDH3B1 (aldehyde dehydrogenase 3 family member B1)
- ALPK1 (alpha kinase 1)
- ANXA4 (annexin A4)
- ARSD (arylsulfatase D)
- ASAH1 (N-acylsphingosine amidohydrolase 1)
- ATG7 (autophagy related 7)
- ATL3 (atlastin GTPase 3)
- ATP6AP2 (ATPase H+ transporting accessory protein 2)
- ATP8B1 (ATPase phospholipid transporting 8B1)
- B4GALT4 (beta-1,4-galactosyltransferase 4)
- CASP4 (caspase 4)
- CAST (calpastatin)
- CCDC149 (coiled-coil domain containing 149)
- CCPG1 (cell cycle progression 1)
- CHMP3 (charged multivesicular body protein 3)
- CLN3 (CLN3 lysosomal/endosomal transmembrane protein, battenin)
- CLN5 (CLN5 lysosomal BMP synthase)
- CPQ (carboxypeptidase Q)
- CTBS (chitobiase)
- CTSA (cathepsin A)
- CTSB (cathepsin B)
- CTSO (cathepsin O)
- CYB561A3 (cytochrome b561 family member A3)
- DDX60L (DExD/H-box 60 like)
- DECR1 (2,4-dienoyl-CoA reductase 1)
- DNAJC3 (DnaJ heat shock protein family (Hsp40) member C3)
- DOCK5 (dedicator of cytokinesis 5)
- DRAM1 (DNA damage regulated autophagy modulator 1)
- EMC3 (ER membrane protein complex subunit 3)
- FAM114A1 (family with sequence similarity 114 member A1)
- FAM151B (family with sequence similarity 151 member B)
- FGGY (FGGY carbohydrate kinase domain containing)
- FMO5 (flavin containing dimethylaniline monoxygenase 5)
- FNDC3B (fibronectin type III domain containing 3B)
- GASK1B (golgi associated kinase 1B)
- GBP3 (guanylate binding protein 3)
- GNPTG (N-acetylglucosamine-1-phosphate transferase subunit gamma)
- GNS (glucosamine (N-acetyl)-6-sulfatase)
- GSAP (gamma-secretase activating protein)
- GSN (gelsolin)
- HBP1 (HMG-box transcription factor 1)
- HFE (homeostatic iron regulator)
- HGSNAT (heparan-alpha-glucosaminide N-acetyltransferase)
- HMGCL (3-hydroxy-3-methylglutaryl-CoA lyase)
- HNMT (histamine N-methyltransferase)
- IL10RB (interleukin 10 receptor subunit beta)
- IL1R1 (interleukin 1 receptor type 1)
- ITPRIPL2 (ITPRIP like 2)
- KCNK6 (potassium two pore domain channel subfamily K member 6)
- KCTD18 (potassium channel tetramerization domain containing 18)
- LAMP2 (lysosome associated membrane protein 2)
- LEPROT (leptin receptor overlapping transcript)
- LPP (LIM domain containing preferred translocation partner in lipoma)
- LRP10 (LDL receptor related protein 10)
- LTBR (lymphotoxin beta receptor)
- MAN2B2 (mannosidase alpha class 2B member 2)
- MANBA (mannosidase beta)
- MFSD1 (major facilitator superfamily domain containing 1)
- MR1 (major histocompatibility complex, class I-related)
- MVP (major vault protein)
- MYOF (myoferlin)
- NAALADL2 (N-acetylated alpha-linked acidic dipeptidase like 2)
- NIPAL2 (NIPA like domain containing 2)
- NOTCH2NLA (notch 2 N-terminal like A)
- NUPR1 (nuclear protein 1, transcriptional regulator)
- P2RX4 (purinergic receptor P2X 4)
- PLA2R1 (phospholipase A2 receptor 1)
- PSEN1 (presenilin 1)
- RIN2 (Ras and Rab interactor 2)
- RNASE4 (ribonuclease A family member 4)
- RNASEL (ribonuclease L)
- RNF13 (ring finger protein 13)
- RNF135 (ring finger protein 135)
- RNF144B (ring finger protein 144B)
- SCPEP1 (serine carboxypeptidase 1)
- SGMS2 (sphingomyelin synthase 2)
- SIL1 (SIL1 nucleotide exchange factor)
- SLC17A5 (solute carrier family 17 member 5)
- SLC35F5 (solute carrier family 35 member F5)
- SLC38A6 (solute carrier family 38 member 6)
- SLC39A11 (solute carrier family 39 member 11)
- SLC66A3 (solute carrier family 66 member 3)
- SLC9D1 (solute carrier family 9 member D1)
- SMIM14 (small integral membrane protein 14)
- SP100 (SP100 nuclear body protein)
- SPPL2A (signal peptide peptidase like 2A)
- SPTLC3 (serine palmitoyltransferase long chain base subunit 3)
- SQOR (sulfide quinone oxidoreductase)
- SUMF1 (sulfatase modifying factor 1)
- TGFBI (transforming growth factor beta induced)
- TK2 (thymidine kinase 2)
- TMBIM1 (transmembrane BAX inhibitor motif containing 1)
- TMBIM4 (transmembrane BAX inhibitor motif containing 4)
- TMEM165 (transmembrane protein 165)
- TMEM59 (transmembrane protein 59)
- UEVLD (UEV and lactate/malate dehyrogenase domains)
- WIPI1 (WD repeat domain, phosphoinositide interacting 1)
